# gga-miR-1768

Organism: Gallus gallus
Source: miRDB v6.0
Method: targets predicted by MirTarget, scored from 50 to 100; a score above 80 is most likely real

Predicted targets, score 80 to 90 (62):
- ABHD3 (abhydrolase domain containing 3)
- ADGB (androglobin)
- ADRA2C (adrenoceptor alpha 2C)
- AGR3 (anterior gradient 3, protein disulphide isomerase family member)
- ANKRD50 (ankyrin repeat domain 50)
- ARAP2 (ArfGAP with RhoGAP domain, ankyrin repeat and PH domain 2)
- BAG2 (BAG cochaperone 2)
- BTRC (beta-transducin repeat containing E3 ubiquitin protein ligase)
- C1QTNF8 (C1q and TNF related 8)
- CBP7B1 (corneous beta protein family 7 subfamily B member 1)
- CD3E (CD3 epsilon subunit of T-cell receptor complex)
- CKAP5 (cytoskeleton associated protein 5)
- CNNM2 (cyclin and CBS domain divalent metal cation transport mediator 2)
- CNOT7 (CCR4-NOT transcription complex subunit 7)
- COX10 (COX10, heme A:farnesyltransferase cytochrome c oxidase assembly factor)
- CRAMP1 (cramped chromatin regulator homolog 1)
- CTDSPL (CTD small phosphatase like)
- CUL3 (cullin 3)
- CYLD (CYLD lysine 63 deubiquitinase)
- DGKG (diacylglycerol kinase gamma)
- DNAAF9 (dynein axonemal assembly factor 9)
- DOK7 (docking protein 7)
- E2F3 (E2F transcription factor 3)
- ECM2 (extracellular matrix protein 2)
- EMC6 (ER membrane protein complex subunit 6)
- ENTPD1 (ectonucleoside triphosphate diphosphohydrolase 1)
- FAM133B (family with sequence similarity 133 member B)
- FBXO45 (F-box protein 45)
- FOXP4 (forkhead box P4)
- FRRS1 (ferric chelate reductase 1)
- GFER (growth factor, augmenter of liver regeneration)
- GJB3 (gap junction protein beta 3)
- GTPBP1 (GTP binding protein 1)
- HVCN1 (hydrogen voltage gated channel 1)
- IFNAR1 (interferon alpha and beta receptor subunit 1)
- KIAA1958 (KIAA1958)
- KYAT1 (kynurenine aminotransferase 1)
- L3MBTL2 (L3MBTL histone methyl-lysine binding protein 2)
- LOC419171 (family with sequence similarity 83, member D)
- MGLL (monoglyceride lipase)
- MN1 (MN1 proto-oncogene, transcriptional regulator)
- MOV10 (Mov10 RISC complex RNA helicase)
- MRRF (mitochondrial ribosome recycling factor)
- NXPH1 (neurexophilin 1)
- PRLHL (prolactin releasing hormone like)
- RIC3 (RIC3 acetylcholine receptor chaperone)
- RNF111 (ring finger protein 111)
- RNFT2 (ring finger protein, transmembrane 2)
- SEPTIN5 (septin 5)
- SH3BGRL (SH3 domain binding glutamate rich protein like)
- SMYD3 (SET and MYND domain containing 3)
- TADA1 (transcriptional adaptor 1)
- TAOK1 (TAO kinase 1)
- TAPBPL (TAP binding protein like)
- TMED8 (transmembrane p24 trafficking protein family member 8)
- TMEM161B (transmembrane protein 161B)
- TMEM86A (transmembrane protein 86A)
- UAP1L1 (UDP-N-acetylglucosamine pyrophosphorylase 1 like 1)
- UBE2E3 (ubiquitin conjugating enzyme E2 E3)
- UBXN4 (UBX domain protein 4)
- WDR1 (WD repeat domain 1)
- XKR6 (XK related 6)

Predicted targets, score 90 to 100 (23):
ADAMTS15, ASTN1, BEND5, C1orf198, C5orf24, CNOT6L, FOXO4, GPR85, GUCY1B3, IL13RA1, KIF13B, KIF21B, KLHL4, MCM4, NRSN1, NTRK2, RBFOX1, RBM11, RSPO4, SLC24A4, SRSF10, SUGT1, ZGPAT

Transcript models since retired from RefSeq, score 80 or more (31):
XM_004939768, XM_004940521, XM_015275131, XM_015275241, XM_015275297, XM_015275298, XM_015277199, XM_015277887, XM_015277890, XM_015277891, XM_015277907, XM_015278277, XM_015278278, XM_015279955, XM_015281411, XM_015283021, XM_015285605, XM_015287398, XM_015288082, XM_015290752, XM_015292274, XM_015292409, XM_015292414, XM_015294779, XM_015294808,
XM_015296458, XM_015296771, XM_015298365, XM_015301571, XM_416948, XM_422416
